ICI-169369
Homo sapiens, Probes & Drugs

Targets (8):
- HTR1F (5-hydroxytryptamine receptor 1F): biochemical pActivity 5.7
- HTR1D (5-hydroxytryptamine receptor 1D): biochemical pActivity 5.7
- HTR2A (5-hydroxytryptamine receptor 2A): biochemical pActivity 7.5
- HTR1A (5-hydroxytryptamine receptor 1A): biochemical pActivity 5.7
- HTR2C (5-hydroxytryptamine receptor 2C): biochemical pActivity 7.5
- HTR6 (5-hydroxytryptamine receptor 6): antagonist; biochemical pActivity 8.0
- HTR2B (5-hydroxytryptamine receptor 2B): biochemical pActivity 7.5
- HTR1B (5-hydroxytryptamine receptor 1B): biochemical pActivity 5.7
